PROX1 (prospero homeobox 1)
Homo sapiens, ChEA3 tissue library, heart

Content: genes co-expressed with the factor in samples of this tissue

Co-expressed genes (300):
KCNJ2, ZDHHC21, CRBN, SLC4A4, TTBK2, OMA1, TRAPPC11, PPP1R12B, ZEB1, MTREX, ANK2, SORBS2, DOCK4, MITF, ZNF441, ERO1B, MEF2A, SPHKAP, AKAP6, FILIP1, UEVLD, UBR3, HAUS3, PPARGC1A, CMC2,
ESRRG, ATE1, PPP2R3A, NEBL, TBC1D4, CCDC141, BAZ2B, DENND3, VWA8, CTNNA3, MARCHF1, PLCXD3, RNMT, COPS3, ZBTB37, ZNF670-ZNF695, TASOR2, TCAF2, CCDC117, RP11-849F2.7, DIS3, DPY19L2P1, CORIN, PRKAA2, AMD1P3,
PAIP2B, DENND1B, ZNF274, TRMT9B, NNT, PLD1, QKI, PIK3R1, DMD, MYLK3, SLC11A1, KRABD2, MYOM1, NHLRC2, NLRX1, SETDB2, DPY19L2, ACSL6, ZYG11B, GSTK1, PDCD10, LNPEP, HOMER1, KLHL24, MORN3,
RNF150, RNF144A, FRY, OR4A14P, CHRM2, ASB11, C18orf54, BCL2L15, ZNF704, ADAM1B, MRAS, PDLIM5, ATXN1L, WAS, LDLRAD4, XAGE5, HEATR4, RPL9P18, MYL12AP1, HOXC10, MPDZ, TUBBP1, KY, TMEM132E, NAP1L6P,
HIPK3, CPEB3, OPA1, CAPZA2, STRN, ATP8A1, LNX2, IGF1R, AGO4, MYO3A, PPP2R5C, MTUS1, ABHD18, STK33, MTND6P4, RP11-553P9.1, MAML1, POPDC1, HEATR5B, USP28, ZNF780B, PPARGC1B, AC013461.1, ZFP3, KATNAL1,
WASHC2FP, GRIP1, CACNA1C, LCLAT1, CCSER2, ZNF969P, MTUS2, LYRM7, NCOA2, STAT5A, NR3C2, RBM24, PTPN20, NFIA, RRAGD, RYR2, USP13, PPP1CB, CACNB2, LPP, PITRM1, MPP7, ZNF233, RAB9B, SMYD1,
RIC8B, FSD2, ADAM23, USP47, LPAR3, NLGN1, VPS8, UBR1, ABCC9, ABLIM1, TMEM170B, SPOP, PLCL2, THSD4, THAP7, UNC45B, PRKAR1A, PSD3, ITSN2, PPP1R3B, EPM2AIP1, DTX2, FGF12, APPL1, CH17-472G23.2,
PLN, NDUFS1, SFMBT1, MGAT5, ELP2, KIF21A, ACSS3, AGTPBP1, C9orf72, INPP4B, PCM1, GAS2, ARHGAP5, DLG2, TMEM67, FASTKD1, RAPGEF2, TDRD3, VPS36, USP46, MTSS1, TNNI3K, PPP1R9A, SLK, HSDL2,
SLC27A6, APOOL, DPY19L1P1, LIN9, SNRNP40, LIN7A, RASAL2, PHACTR1, PPARA, FBXL17, PALM2AKAP2, ALS2, CLK4, SLC16A7, TSPAN12, ZNF106, TMEM245, SLC25A40, EXOC6B, TOR1AIP2, GARNL3, SGCD, ARMC2, AK3P3, GAB1,
TARS3, BRD10, PLCL1, PTGR3, KIF11, SATB1, B3GALNT1, PTPN21, GABRA4, SOS2, ZC3H12C, KCNA4, IAH1, SPTBN1, RAVER2, DNAAF9, MRPS30, PHACTR3, CPNE3, RNPC3, RBFOX1, NCKAP5, GPRIN3, GJC1, MFN1,
CIPC, CYP39A1, KLF12, SVIL, ZNF41, ZNF662, STOX2, ITPR2, PARM1, FBXO40, HECW2, DSP, NUBPL, STRIP2, ZDHHC15, AGL, RCOR3, RALGAPB, TATDN2P3, AFG1L, RBM12B, EFHC2, TCOF1, GPR155, KIF1B,
CUL3, ERMP1, FDXR, MARCHF6, KLHL7, RALGPS1, TMEM106B, KNG1, MTR, FSD1L, ZNF91, ETV1, MTMR9, PIP5K1B, FNIP1, PCCA, PHLDB2, FAM217B, AC092641.2, TMX4, DGKH, SNX13, SPG11, RNF180, FBXW7
